Organism: Homo sapiens
Source: Harmonizome dataset DISEASES Text-mining Gene-Disease Association Evidence Scores
Set type: disease
Association: gene-disease associations from automated text-mining of biomedical literature
Measurement: association by text-mining

Genes (157):
SYP, ENO2, GFAP, SMARCB1, SLITRK3, RBFOX3, OLIG2, SPAG11A, TP53, SPAG11B, SLITRK2, SLITRK4, SLITRK5, PRKAR1A, SLITRK6, MPRIP, OLIG1, NELL2, NES, TTR, MIB1, NEUROG2, ATP2A3, PLS1, NELL1,
MYCN, ERV3-1, MYCL, SOX6, FOXJ1, MKI67, SMUG1, CD99, PCNA, SCRT1, TWIST1, MAP2, EWSR1, IDH1, FBLN1, CD4, NF2, NEUROG1, PDGFD, SYNE1, HTR2C, B3GAT1, STC1, PTBP1, SETD2,
PTGER4, DMBT1, SAG, RASSF1, BIN1, SETD1A, IDH2, NKX2-1, PPP1R12A, GZMA, SNRPN, DAP, SLITRK1, ERBB3, SYN1, NDRG1, ASCL1, APP, PDGFRA, SST, CSTB, GPX3, HAVCR1, PAX7, TCN2,
LUM, GHRH, NEFH, EGFR, SOX10, CENPV, TRPC6, APOLD1, ATRX, GLI2, AQP1, GADD45A, GNRH1, CDH1, SLC5A7, HCRT, NOTCH3, NOTCH4, VIM, FN1, PDGFRB, KRT18, BSG, PIDD1, EPOR,
CA2, ADM, MSTN, KRT5, MYC, KRT20, DRD2, KRT7, FLI1, MAG, LIFR, CYP2C9, IFNB1, MSH2, ID1, CDKN2B, MTR, RAG2, MYB, CYP3A4, NEUROD1, CD19, PAX3, NRG1, SRC,
ST8SIA2, CD44, CDK4, DHFR, ERBB4, STAT5A, CYP2D7, CBS, LYVE1, CYP2D6, PMS2, PRL, SOX2, OSM, TLR9, HLA-A, CD7, MGMT, PPIG, BCO1, CDK6, CCNB1, ADA, TIMP2, PRF1,
HLA-C, CDKN2A, IGF1, CALCA, FGF2, EIF2AK3, DNMT3B

Set: supratentorial cancer
A brain cancer that is located_in the supratentorial region. (Human Disease Ontology, DOID_1659)
